Diseases of metabolism
Homo sapiens, Harmonizome dataset Reactome Pathways 2024

Link: https://reactome.org/PathwayBrowser/#/R-HSA-5668914
Set type: pathway
Association: protein-pathway associations from curated pathways
Measurement: association by literature curation

Genes (262):
ADAMTS5, HEXB, VCAN, ADAMTS16, NOTCH1, UBC, CYP2R1, GUSB, THSD7B, FMOD, NOTCH4, ALG3, TBXAS1, ALG2, B3GLCT, HYAL1, MUCL1, POMT1, ARSB, CTSA, SDC4, ALG6, GPC5, SPON1, B4GALT1,
DBT, B4GALT7, MUC19, ADAMTS14, NOTCH2, NEU1, GALK1, CSF2RB, ADAMTSL2, AGRN, CYP24A1, SLC37A4, IDH1, EXT1, GGT1, GALNT12, CYP11B2, SI, MUC7, NCAN, GPC2, CHST14, MPDU1, ADAMTS19, MOGS,
MUC2, LFNG, SFTPA1, MMAA, DOLK, CD320, MUC3B, CYP11B1, OMD, MUC4, CSPG5, SBSPON, BCKDHB, ECHS1, MMUT, EXT2, ACACA, DCXR, MUC16, BGN, SFTPA2, RPS27A, ALG11, GYG1, PAH,
GALNS, PAPSS2, CYP21A2, UGT1A4, ADAMTS3, GLB1, ALG9, GFPT1, DPM3, UBA52, AUH, GPC3, BCKDK, GSS, MUC1, SFTPD, ALG13, RPIA, GYS1, GPC6, SLC34A2, CUBN, HIBCH, PGM1, MCCC2,
MMADHC, IVD, DLD, THSD1, ADAMTSL5, ADAMTS6, DCN, SRD5A3, PCCA, THBS1, MPI, LUM, GCLM, PPM1K, ADAMTS13, G6PC3, SDC2, UGT1A1, MUC13, GPC1, PRELP, ADAMTSL4, HSPG2, B3GALT6, POMGNT1,
PPP1R3C, GYS2, SFTPC, NOTCH3, TCN2, PCCB, OPLAH, C1GALT1C1, ALG12, B4GAT1, KHK, MUC5AC, MAN1B1, ADAMTS17, CHSY1, ADAMTS18, MUC17, THSD7A, B3GAT3, CYP11A1, IDS, FDX1, GAA, SGSH, CYP17A1,
LCT, ACY1, DHDDS, APRT, EPM2A, GNS, OGN, MMAB, TPMT, CYP19A1, ADAMTS2, SPON2, ABCD4, THSD4, FDX2, ALG1, ADAMTS15, AHCY, ACAN, BCAN, PNP, ADAMTS7, MUC15, ADAMTS20, PMM2,
GALE, NAGLU, DAG1, ADA, MUC21, CYP1B1, LMBRD1, SLC35D1, CBLIF, GNE, ADAMTSL3, NHLRC1, ADAMTS12, BCKDHA, ST3GAL3, GALT, CYP2U1, GPC4, MAT1A, MC2R, GBE1, DPAGT1, POMC, CYP7B1, CYP27B1,
LARGE1, TALDO1, SDC3, RFT1, MUC20, KERA, MAOA, ALG8, GALNT3, CYP27A1, SFTPB, CYP26B1, C1GALT1, PC, SEMA5A, CSPG4, ALDOB, ABCA3, CSF2RA, CYP26C1, ADAMTS10, ACAT1, MTRR, CFP, CHST3,
NUS1, MUC5B, DPM2, HGSNAT, G6PC1, SDC1, THBS2, MUC6, DPM1, HEXA, ADAMTS9, GYG2, MUC3A, ADAMTS8, MUC12, CHST6, MCCC1, HLCS, CYP4F22, SEMA5B, AMN, FDXR, ALG14, ADAMTS4, IDUA,
POMT2, MGAT2, BTD, MMACHC, ADAMTS1, ADAMTSL1, HPRT1, GCLC, MTR, FMO3, UBB, SLC26A2
